Organism: Homo sapiens
Source: Rat Genome Database disease ontology annotations
Evidence codes: IAGP association of genotype and phenotype

Genes annotated directly (1):
- KASH5 (KASH domain containing 5): IAGP from ClinVar; IAGP from OMIM; IAGP from ClinVar PMID:25741868

Disease: Primary Ovarian Insufficiency 22
A female infertility, with small to atrophic ovaries and no visible ovarian follicles. Caused by homozygous or compound heterozygous mutation in the KASH5 gene on chromosome 19q13.
Identifier: DOID:9008187
Synonyms: POF22; PREMATURE OVARIAN FAILURE 22
Parent terms: is a primary ovarian insufficiency
